Organism: Schizosaccharomyces pombe
Source: Gene Ontology annotations
Aspect: biological process
Evidence codes: IEA electronic annotation; ISO sequence orthology

Genes annotated directly (3):
- pho8 (alkaline phosphatase): involved in, ISO
- nnr2 (NADHX dehydratase Nnr2): involved in, ISO; IEA
- mug182 (NADHX epimerase): involved in, ISO

Further genes annotated to more specific terms (44):
SPOM_SPAC3C7.13C, qns1, hxk2, odc1, pos5, tal1, urh1, mdh1, eno102, pfk1, nrk1, SPOM_SPAC1805.16C, zwf1, SPOM_SPAC694.03, SPOM_SPCC24B10.02C, SPOM_SPBC1778.03C, SPOM_SPAC1B1.02C, pgl1, tkt1, eno101, caa1, SPOM_SPAC3H5.11, gpd3, idp1, gpm1,
pgi1, npt1, idn1, fba1, maa1, tpi1, pgk1, gnd1, tdh1, SPOM_SPAC806.06C, rbk1, rki1, gut2, pnc1, hxk1, gcd1, rpe1, pyk1, urh2

GO term: nicotinamide nucleotide metabolic process
The chemical reactions and pathways involving nicotinamide nucleotides, any nucleotide that contains combined nicotinamide.
Identifier: GO:0046496
Synonyms: nicotinamide nucleotide metabolism
Parent terms: is a nucleotide metabolic process; is a pyridine-containing compound metabolic process
Child terms with annotated genes: glycolytic process (13); NADP+ metabolic process (17); nicotinamide nucleotide biosynthetic process (13); NAD+ metabolic process (19)
